Gene list: mitotic G1/S transition checkpoint signaling
Species: Homo sapiens
Database: Harmonizome dataset GO Biological Process Annotations 2025
Link: http://amigo.geneontology.org/amigo/term/GO:0044819
Set type: biological process
Association: gene-biological process associations from curated gene annotations
Measurement: association by literature curation

Genes (15):
CCND1 TRIAP1 POLR1B DGKZ SDE2 CDPF1 RFWD3 PRKDC RPS27L WAC PLK3 FBXO31 CDK2 MUC1 TP53
